# MP_ABNORMAL_KIDNEY_SIZE

Organism: Mus musculus
Source: MSigDB 2026.2.Mm, Mammalian Phenotype Ontology

anomalous physical bulk one or both of the organs responsible for urine secretion

Members (699):
2510009E07Rik, 2610008E11Rik, 4933425B07Rik, 6430548M08Rik, a, AA986860, Aadac, Aadacl4, Abca5, Abca7, Abcc2, Abhd17c, Ace, Acot3, Actn4, Acvr2b, Adamts1, Adamts18, Adamts6, Adarb2, Adnp2, Adrb2, Afdn, Aff4, Aga,
Ager, Agl, Agpat2, Agt, Agtr2, Aldh1a2, Alms1, Alox5, Ambn, Amer1, Amtn, Ank1, Ankrd26, Anxa1, Ap4e1, Apbb1ip, Apcdd1, Aprt, Aqp11, Aqp2, Arb2a, Arhgap1, Arhgap28, Arhgap35, Arhgef16,
Arhgef17, Arid1b, Arid5b, Arl3, Asb7, Asic2, Atl3, Atmin, Atp12a, Atp5f1b, Atp6ap2, Atp7a, Atp8b1, B3galt2, B9d1, Babam1, Bag6, Baz2a, Bcar3, Bcat2, Bckdk, Bcl2, Bex3, Bicc1, Bicdl2,
Bmal1, Bmp4, Bmp7, Bmper, Brat1, Brd2, Bscl2, Bsg, Bst2, Btg1, C1galt1, C1ql2, C1qtnf1, C1qtnf12, Caap1, Cacna1c, Cacna1g, Cacna2d2, Calcoco1, Cand1, Cartpt, Caskin2, Casp2, Casp8, Cav1,
Ccdc198, Ccn3, Ccno, Cd151, Cd1d1, Cd2ap, Cdc42, Cdca7l, Cdh11, Cdh3, Cdk10, Cdk13, Cdkn1a, Cdkn1b, Cep55, Cep85l, Cfd, Chd5, Chd7, Chfr, Chmp2b, Chordc1, Chrna2, Chrnd, Chst14,
Chst2, Chsy3, Cimap1d, Cir1, Clca2, Clcnkb, Cln8, Clstn3, Cnot7, Cnr2, Coa6, Cobll1, Col27a1, Col4a3, Col4a4, Col4a5, Col6a3, Colec12, Cox20, Crb3, Crim1, Crlf2, Crmp1, Cthrc1, Cuta,
Cx3cr1, Cxadr, Cxcl14, Cxcr2, Cxcr4, Cyp11b1, Cyp27a1, Cys1, Cysltr1, Cysltr2, Dchs1, Dcn, Dedd, Dguok, Dhcr7, Dhx8, Dis3l, Disc1, Dkc1, Dlg1, Dmp1, Dnah5, Dnmbp, Dock11, Dpy19l1,
Drgx, Duox2, Dusp8, Dync1li1, Dzip1l, Ebf1, Ebf2, Ebna1bp2, Ecscr, Edc3, Eef1d, Efemp1, Efna5, Eif3m, Elmod1, Emx2, Eng, Epha3, Ephb1, Eppin, Erap1, Esrp1, Etv4, Etv6, Evi2b,
Extl3, Eya1, Ezh2, F10, Fa2h, Fabp2, Fads1, Fads2, Fah, Faim2, Fam120c, Fam32a, Fan1, Fancd2, Fat4, Fbxo41, Fbxo5, Fdx2, Fer, Ffar3, Fgd5, Fgf10, Fgf13, Fgf20, Fgf7,
Fgfr2, Fgl2, Fkbp4, Fkbp5, Flacc1, Fmo5, Fosb, Foxc1, Foxc2, Foxd1, Foxd2, Fras1, Fryl, Fsd2, Fstl1, Fzd4, G0s2, G2e3, G6pc1, Gabarapl2, Gak, Galnt13, Gapvd1, Garem1, Gata2,
Gcdh, Gcgr, Gdf10, Gdf11, Gdf15, Gdnf, Gh, Ghr, Gja8, Glis2, Gm5544, Gng13, Gnpda1, Gnptab, Gnptg, Golm1, Got2, Gp2, Gpc2, Gpc3, Gpld1, Gpr155, Grem1, Grhpr, Grik3,
Grip1, Grm6, Grn, Gsr, Gstk1, Gstz1, Gt(ROSA)26Sor, Gulo, H13, H1f0, H4c16, Haao, Hcls1, Hells, Helq, Hexd, Hgsnat, Hhipl1, Hif1an, Hipk2, Hmbox1, Hmx2, Hnf4g, Hoxa13, Hoxa4,
Hp, Hps1, Hpse2, Hs3st5, Hsd11b2, Hsd17b2, Hsd17b3, Hspa4l, Hspa5, Ica1, Id3, Ids, Ift88, Igf2, Igf2bp1, Igf2r, Igfbp2, Ighmbp2, Iglon5, Il17a, Il17rc, Il1r1, Il21r, Il36rn, Il9,
Il9r, Ilk, Ing4, Invs, Irf3, Ism1, Itch, Itga3, Itga8, Kat8, Katnal1, Kcnh6, Kcnq1ot1, Kcnt1, Kcnt2, Kdm1a, Kdm3a, Khsrp, Kif13a, Kif26b, Kiss1r, Kl, Klf3, Klhl6, Kpna2,
Krt2, Krt34, Krtap17-1, Krtap9-5, Kynu, Lactb, Lama5, Lamp1, Lancl2, Larp1, Lcn2, Ldb3, Lep, Lepr, Lgi3, Lgmn, Lgr4, Lhcgr, Lifr, Lig4, Lin7c, Lipe, Lmod3, Lmtk2, Lmx1b,
Loricrin, Lox, Lrig3, Lrrk2, Lrrtm2, Luc7l, Lyst, Lztr1, Maf, Magi2, Map3k9, Mapkbp1, Marchf3, Marveld2, Marveld3, Maz, Mbd6, Mc3r, Mdm2, Megf8, Mei4, Mgp, Mgst2, Mical2, Mid1,
Mid1ip1, Mink1, Mitf, Mks1, Mllt3, Mmachc, Mmp14, Mmp2, Mocos, Morc2a, Mpv17, Mpzl3, Mrgprb2, Msh3, Msi2, Mstn, Msto1, Mxi1, Mycn, Myo1e, Myo1g, Myom3, Naa10, Nav1, Nav2,
Ncf1, Ncoa2, Ndrg3, Nek8, Nell1, Neurl4, Nexmif, Nfat5, Nhlh2, Nkapd1, Nme2, Nog, Nol3, Nono, Nos3, Notch2, Notch3, Notum, Npas2, Nphp3, Nphs1, Npnt, Nrde2, Nt5e, Obp2b,
Oca2, Odad2, Odf2l, Or9g4, Osr1, Ovol1, Padi4, Paqr5, Parp4, Pax2, Pbx1, Pcnt, Pdcd6ip, Pde1a, Pdgfb, Pdgfra, Pdk2, Pdpk1, Pds5a, Pdss2, Pdzph1, Pebp1, Pfkfb2, Pgbd5, Phkg1,
Pi16, Pign, Pik3c2a, Pja2, Pkd1, Pkd2, Pkdcc, Pkhd1, Plcb1, Plekhf2, Plg, Pllp, Plppr5, Plxnb1, Plxnb2, Plxnc1, Pnkp, Pof1b, Polr1b, Por, Pou3f3, Ppargc1a, Ppia, Ppil1, Ppl,
Ppm1n, Pramel1, Pramel12, Prep, Prkab1, Psap, Psma8, Psmb11, Psph, Pstpip1, Ptcd2, Ptgis, Ptgs2, Ptk7, Ptp4a1, Ptpn14, Pttg1, Rab32, Rac1, Rbbp4, Rbm10, Rbmx, Rdh1, Rdh10, Ren1,
Ret, Rfk, Rgl1, Rhobtb3, Rhpn1, Rit1, Rnase11, Rnaset2b, Rnf121, Rnft1, Robo2, Ror1, Rpe, Rpl12, Rrm2b, Rtl5, Rtn4rl2, Ryk, S100a3, Sall1, Sall4, Sbf1, Scarb2, Sclt1, Scyl1,
Sdccag8, Serpina5, Serping1, Setd5, Sfmbt2, Sgpl1, Siglec1, Sik1, Sik3, Sinhcaf, Sirpd, Six1, Six2, Slc12a5, Slc14a2, Slc26a9, Slc29a3, Slc2a9, Slc30a4, Slc37a4, Slc3a1, Slc41a3, Slc4a1, Slc4a4, Slc7a7,
Slc9a1, Slc9b1, Slit2, Slit3, Smad3, Son, Sowaha, Sox14, Sox21, Sphk1, Spin4, Spink13, Spns3, Spred2, Spred3, Sptan1, Sptb, Sptbn1, Spz1, Sra1, Ssr1, Sstr2, Stag1, Stat4, Stim1,
Stx11, Sugp1, Sulf2, Syce2, Taar3, Tagap1, Tbc1d7, Tceal1, Tceanc2, Tcf21, Tcf25, Tcirg1, Tent2, Tent5c, Tfap2b, Tfcp2l1, Tgds, Tgfbr2, Tgfbr3, Thbs2, Thoc1, Thoc2, Thop1, Timm13, Timp3,
Timp4, Tiparp, Tkt, Tle4, Tmem115, Tmem125, Tmem132a, Tmem145, Tmem150b, Tmem163, Tmem218, Tmem263, Tnfaip8l1, Tnfrsf11b, Tnfsf8, Tns1, Tns2, Tph2, Trak1, Trappc1, Trex1, Trh, Trim58, Trim61, Trim9,
Trp53, Trp53inp2, Trpv5, Tsc22d1, Tspan32, Tulp3, Ubtf, Uggt1, Umod, Unc93b1, Uox, Upf3b, Upk1a, Vamp4, Vamp5, Vamp8, Vegfa, Vps33a, Vrk3, Vstm2a, Wbp11, Wdfy3, Wdhd1, Wdr11, Wdr62,
Whrn, Wipi1, Wnt11, Wnt2b, Wnt9b, Wt1, Wwtr1, Xdh, Xrcc5, Xylt2, Ybx3, Zbed4, Zbed6, Zc3h8, Zfand6, Zfp236, Zfp281, Zfp354a, Zfp469, Zfp503, Zfp521, Zfp950, Zmpste24, Zzef1

Exact source: MP:0002706
